Organism: Homo sapiens
Source: Probes & Drugs

Targets (11):
- CYP1B1 (cytochrome P450 family 1 subfamily B member 1): biochemical pActivity 6.96
- SENP6 (SUMO specific peptidase 6): biochemical pActivity 4.94
- SENP8 (SUMO peptidase family member, NEDD8 specific): biochemical pActivity 4.84
- SENP7 (SUMO specific peptidase 7): biochemical pActivity 5.27
- SMN1 (survival of motor neuron 1, telomeric): biochemical pActivity 4.65
- RAB9A (RAB9A, member RAS oncogene family): biochemical pActivity 5.5
- KMT2A (lysine methyltransferase 2A): biochemical pActivity 4.45
- NPC1 (NPC intracellular cholesterol transporter 1): biochemical pActivity 5.4
- CASP3 (caspase 3): biochemical pActivity 5.08
- MAPT (microtubule associated protein tau): biochemical pActivity 5.45
- RORC (RAR related orphan receptor C): biochemical pActivity 4.88

Compound: PD148018
